Set: WSUNHL
Species: Homo sapiens
Database: Harmonizome dataset DepMap CRISPR Gene Dependency
Description: Diffuse Large B-Cell Lymphoma, NOS cell line (Cancer Dependency Map)
Link: https://depmap.org/portal/cell_line/ACH-001709
Set type: cell line
Association: gene-cell line associations by sensitivity of cell line to gene knockdown
Measurement: relative cell proliferation

Genes (742):
ELOVL5 TIRAP CNPY3 TLR2 WIPF1 LCP1 IRAK1 MPC1 MAP3K8 POU2F2 LRP10 WAS AGPAT3 IDH3B FNBP1 FRYL CD81 ING1 SUSD6 LYN MFSD2A REL CAPZA1 ODC1 CD79A
TBX21 DOCK2 PYCR2 PCGF5 IRF8 KDM3B MALT1 GSS PKN1 JADE2 CALHM4 DLAT KLHL6 DNTTIP1 SYK MRRF NCKAP1L TSPYL1 CYB561A3 CD79B SRGAP3 CORO1A NFKB1 RLF SND1
ADIPOR2 STK4 CBFA2T3 KIF26A MYD88 ITSN2 ZNF608 ETS1 RALA CD19 PDHA1 RBCK1 SUV39H1 PIK3R1 ELMO1 USP48 CFAP97 MTPN FIRRM CD37 SPRN CARD11 AKT2 DMXL1 CSTB
CHM MT1H ELF1 MIDEAS TMEM147 IGF2BP1 RAB40C MEF2B RBM41 KDM3A SELENOI PDHB AGPAT1 IKZF3 FCHSD2 BCL6 ELFN2 SRPK1 ZNF141 SPIB CDK10 BCOR TRIM40 ZFAT PAX5
PITPNB SMARCC2 FOXD4L5 KMT2C TMX1 ZFP36 ELOVL1 OR14A16 FNIP1 SS18 NOS2 TMCC1 ING5 HIC2 TMEM35B AXIN1 MCAT SREBF2 PEDS1 RTL8C RRBP1 TMEM208 RMDN3 POU2AF1 BCL10
GDF15 IFI27L1 NCOR1 SFXN1 FLI1 PLAGL2 ALAD IFIT2 TMEM41A OPA3 MOB1A XPO4 RAB3GAP1 SDHAF4 HMGCL PIK3CD PTPN6 RABL3 MS4A1 TFG CCDC159 CRIPT ALKBH1 HAS1 SNCB
SLC6A20 ENHO LIPT2 PITPNM3 ALAS1 PPIG EBF1 CSK TPRX1 PDCD10 CDH5 CLPTM1 ZNF629 WASHC4 ATAD3B ATXN2L SH3GL1 TLR6 GBGT1 IPMK DYRK1A SOX5 MSMO1 RAC2 R3HDM1
BLTP1 DBN1 H2BC14 SUPT3H PICALM ERCC1 CSTF2 NUBPL GPS2 HMBS RERE CNR2 WASF2 MDH2 GLTPD2 FADS2 FKBP2 TAGLN UROS GLS FLCN NKD2 MCPH1 CCDC134 DAB2IP
WDR62 NCDN RNASEH2B NDUFAF6 MBD1 TROAP PDXK ACSL4 DPH5 SP110 PCYT2 LRRC8B PAPOLA GALE EFS COX14 SBNO2 IKBKG TATDN2 CLINT1 PRKCSH GANAB GNPNAT1 CNOT4 FOXJ1
SRRD RABL2B LIPT1 SSX7 ZWILCH ATP8B2 NSD1 DMAC1 PRAMEF12 BCL2 GTPBP8 SUCLG1 SIK3 MAP3K7 KGD4 GATAD1 NUP188 HNRNPA3 NOXA1 SPICE1 SPPL2A CCDC47 CDH15 MKI67 DEPDC5
MAVS SLC13A2 IQGAP1 CPB2 BATF FDFT1 PQBP1 MOGS SDR42E1 G3BP2 PDIA6 BAZ1A SYNE4 KRTAP9-8 TPPP DERL1 MRM3 COQ7 FYB2 SLC25A1 HMGXB3 MECR HTRA2 PET100 NUDT11
TAF11 HCCS BCL2A1 PROK2 TECR CRYBB2 AZIN1 FASTKD2 FH ALDH18A1 FOXRED1 ARFIP1 EZH2 EDDM3A C20orf202 ATP2B1 UBALD2 PYGL NEK1 NFU1 ARID4B MICOS13 LRIG1 OBI1 CPEB3
DOT1L SLC66A2 GFM2 MRPL13 TMEM263 SCO1 TTC7A PPCDC MTIF3 MCRIP1 TUFT1 UBE2T EMC6 FN3KRP SUPT7L MAPKAP1 TRIT1 RNASEH1 ZC3H10 RTN4IP1 RAB5IF COX19 ECSIT LPCAT3 SLC16A1
PATZ1 RNF7 TFB1M WRAP53 ATP6V0E2 MED16 SYTL1 TMEM126A SP140 VPS39 RPUSD3 GTSE1 PPP1R21 NCLN TPCN1 CFHR1 H1-5 MBNL1 UBE2A ARHGAP26 ACTR5 MUS81 SLC16A6 STK11 REXO2
HLA-C ZSCAN2 ACAD9 SP1 GCLC SPSB2 MTF1 RAD50 GPT HELLS PHF13 MCF2L CRIP1 COQ3 NDUFAF5 MEX3B CPOX HDDC3 GRSF1 SLIRP USP3 AK2 MTG1 TREML4 UBE2F
WASHC3 C2CD2 GNE PET117 LTAP1 CNOT12 OXSM FAM204A SMARCC1 MATR3 WDR20 NPRL2 ZFYVE16 SDHAF1 BARHL1 NDUFAF7 SCT EIF3K OR1J1 SWAP70 GPATCH8 ASPDH SCUBE2 KCNQ5 DNAJC30
H2BC7 COQ6 ARL15 ARID1A VDAC2 GTPBP10 MED23 SLC9A4 SMCP SAXO5 FASTKD5 TTC9B UBE2G2 SCAF1 TBC1D20 PIGC CCDC6 RNASEH2A UTRN ZNF385B OR10H5 FANCI H2BC17 TOMM34 VSIG8
LCN10 HACD2 CCM2 PTPRCAP UBAP2 UNC119 DNAJB13 GADD45GIP1 TMEM88 TBC1D31 ARHGAP45 NLRC5 RAB18 EXOC3L1 COQ5 PSMB8 NDUFS7 SKIL IBA57 MGAT1 GPR176 TSC2 B3GNT4 CRYBA1 IDI2
NDUFB2 ACD KDSR G3BP1 TNFRSF6B PAK2 CCDC25 ADNP LRP8 BOD1L1 RENBP ZNF592 KMT2E HMGN4 H2AC1 TIAL1 DMAC2 PDSS2 DPH6 LAMTOR1 KCNIP2 GABRG3 NUDCD1 NDUFV2 ZNF257
RNASEH2C HNRNPF KCTD20 UGP2 RNF31 RNF10 BRK1 OR9A2 PERP METTL23 ZNF580 CARS2 GTPBP3 OR2T8 TCEA1 NDUFS3 TRAF6 SLC7A1 NARS2 MCTP1 PRNP TRIR IRF2BP1 UBE4B NUFIP2
LIG1 SCFD2 MALSU1 PNMA5 CHAMP1 CCND3 FBXO11 FAM222B ZW10 ATAD3A DHX29 PDIK1L UQCC4 KRTAP5-10 WFDC11 COX18 SAFB LHX1 NDUFA1 GCLM PDE12 DENND4A ZDHHC18 CHUK KEAP1
SIN3B SLC31A1 PACC1 SPRING1 PHIP ATP1B3 PMM2 PGM3 HOXD12 ABHD11 RAB3GAP2 TMSB15A RGS6 SURF1 KMT2A TRUB2 OR1L4 RSF1 SDHAF2 BFSP1 CHCHD3 PEBP1 ZMYND8 KRT36 GALP
RNF207 DCP2 SMG9 RAPGEF4 ARMCX6 SPI1 NOSIP FBXO7 H4C9 CEP43 DARS2 MMGT1 ACACA MTERF3 GML COMMD4 MIMS1 SPOP MCUR1 NDUFB5 OLFM2 SDHA YBEY STARD9 RBP2
GIT2 KRTAP10-11 NDUFB11 SERF2 SGK2 CMIP VPS26A MTMR11 BMPR2 NMNAT1 SAMD7 MRPL11 AKT3 NANOGNB PAXIP1 TCEANC2 MTFMT SLC25A51 HCN2 KLHL11 TOMM70 DDX28 POLG RASA3 NPTX1
EMC2 SETD3 ARRDC5 PRAMEF20 TEDC1 ALG3 HNRNPA2B1 KIF22 CHSY1 PPIH COA6 CERS2 CEP170B OR2A25 PPCS NAA35 SIAH3 MTIF2 MRM2 HBM DLD BCKDHA NDUFC1 COX10 AKR1B1
SNAI3 CYB5B CSF3R NDUFAF4 CEPT1 ZP3 SAP130 RASAL2 FIS1 MROH6 TRIM56 IWS1 STK16 DHRS7B ITPK1 MEAF6 GPCPD1 SMIM8 PRCC GATC COQ10B TP53I13 USP33 MEN1 DLK2
INSYN2B HSD17B12 PSMC3IP TAF13 NDUFAF3 PLA2G15 TSLP NUDT17 HAX1 SPINK2 FANCC FANCL HEMK2 CLTA MATCAP1 PBRM1 METTL5 KNTC1 TINAGL1 ZNF319 IL25 IPO5 CRCT1 TUFM RHOH
AP3D1 CDC50A CLPB MRPL30 MRGPRX3 LMAN2 C19orf25 PATL1 NBN NPEPPS TSC1 WDR59 ATMIN FBXO42 RICTOR HCRTR1 ASB18 LAIR1 OR5H6 ZNF292 LIPJ COQ9 OR6B2 POT1 MRPS18C
MRPL22 SFXN3 MRPS33 MRPL20 NUPR1 ARHGEF35 SLC4A1 PYURF DDX1 SLC27A3 MRPL2 MRPL3 PHETA2 CMC1 RRAGC PALB2 HACL1 ELOF1 CHTF18 MTRF1L COLGALT1 WDR45B MIPEP MMP28 HARS2
AURKAIP1 VPS53 UBR7 CXCL2 CRLF1 LRP2 DDX39A ARHGAP11A ADAM10 NGRN TIMMDC1 AFP PCNT ATIC LRRC3C TRAF7 ADGRG2
